brain disease
Xenopus tropicalis, Alliance of Genome Resources disease annotations

A central nervous system disease that is located in the brain.

Identifier: DOID:936
Synonyms: brain diseases; brain disorder; brain disorders; central nervous system intracranial disorders; encephalon disease; encephalon diseases
Parent terms: is a central nervous system disease
Child terms with annotated genes: Athabaskan brainstem dysgenesis syndrome (1); diabetic encephalopathy (6); congenital disorder of deglycosylation 2 (1); immunodeficiency 90 (1); neonatal severe encephalopathy with lactic acidosis and brain abnormalities (1); complex cortical dysplasia with other brain malformations (266); infantile cerebral and cerebellar atrophy with postnatal progressive microcephaly (1); amblyopia (5); brain compression (1); alveolar echinococcosis (4); hepatic encephalopathy (21); cerebral degeneration (158); cystic echinococcosis (3); disease of mental health (2481); epilepsy (779); hypothalamic disease (114); encephalomalacia (2); cerebellar disease (293); brain edema (31); movement disease (829); prion disease (19); cerebrovascular disease (820); basal ganglia disease (591); Brain Injuries (69); Pseudo-TORCH Syndrome (2); Leukoencephalopathies (240); Brain Hypoxia (1); Metabolic Brain Diseases (282); Brain Neoplasms (356); Headache Disorders (31); Central Auditory Diseases (12); Chronic Brain Damage (18); intracranial hypertension (5); encephalitis (37)
Further genes annotated only to more specific terms: 3838
Evidence codes: IEA electronic annotation

Associated genes (271):
- acan: marker via orthology, IEA based on Acan (Rno)
- ace: marker via orthology, IEA based on Ace (Rno)
- actr2: marker via orthology, IEA based on Actr2 (Rno)
- adam15: marker via orthology, IEA based on Adam15 (Rno)
- adam17 (ADAM metallopeptidase domain 17): marker via orthology, IEA based on Adam17 (Rno)
- adcyap1: implicated via orthology, IEA based on Adcyap1 (Rno)
- adra1a: marker via orthology, IEA based on Adra1a (Rno)
- agt: marker via orthology, IEA based on Agt (Rno)
- agtr1: marker via orthology, IEA based on Agtr1a (Rno)
- ahr: marker via orthology, IEA based on Ahr (Rno)
- aif1l (allograft inflammatory factor 1-like): marker via orthology, IEA based on Aif1 (Rno)
- aifm1: marker via orthology, IEA based on Aifm1 (Rno)
- akt1: marker via orthology, IEA based on AKT1 (Hsa), Akt1 (Rno)
- ambp: marker via orthology, IEA based on AMBP (Hsa)
- ank3: marker via orthology, IEA based on Ank3 (Rno)
- anp32a: marker via orthology, IEA based on Anp32a (Rno)
- apaf1: marker via orthology, IEA based on Apaf1 (Rno)
- apbb1: marker via orthology, IEA based on Apbb1 (Rno)
- apcs.2: marker via orthology, IEA based on CRP (Hsa)
- apcs.3: marker via orthology, IEA based on CRP (Hsa)
- apoe: implicated via orthology, IEA based on APOE (Hsa)
- app: marker via orthology, IEA based on APP (Hsa)
- aqp4: marker via orthology, IEA based on Aqp4 (Rno)
- arnt: marker via orthology, IEA based on Arnt (Rno)
- atg12: marker via orthology, IEA based on Atg12 (Rno)
- atp5pd: implicated via orthology, IEA based on Atp5pd (Rno)
- avpr1a: marker via orthology, IEA based on Avpr1a (Rno)
- bad: marker via orthology, IEA based on Bad (Rno)
- bax: marker via orthology, IEA based on Bax (Rno)
- bcat1: marker via orthology, IEA based on Bcat1 (Rno)
- bcl2 (B-cell CLL/lymphoma 2): implicated via orthology, IEA based on Bcl2 (Rno)
- bdnf: marker via orthology, IEA based on BDNF (Hsa), Bdnf (Rno)
- becn1: marker via orthology, IEA based on Becn1 (Rno)
- birc5: marker via orthology, IEA based on Birc5 (Rno)
- bmp6: marker via orthology, IEA based on Bmp6 (Rno)
- bmpr2: marker via orthology, IEA based on Bmpr2 (Rno)
- bnip3: marker via orthology, IEA based on Bnip3 (Rno)
- bscl2: implicated via orthology, IEA based on BSCL2 (Hsa)
- bysl: marker via orthology, IEA based on Bysl (Rno)
- c1qa: marker via orthology, IEA based on C1qa (Rno)
- c3: marker via orthology, IEA based on C3 (Rno)
- cask: marker via orthology, IEA based on Cask (Rno)
- casp1: marker via orthology, IEA based on Casp1 (Rno); IEA based on Casp12 (Rno)
- casp10 (caspase 10): marker via orthology, IEA based on Casp8 (Rno)
- casp3.2: marker via orthology, IEA based on Casp3 (Rno)
- casp8: marker via orthology, IEA based on Casp8 (Rno)
- cast: marker via orthology, IEA based on Cast (Rno)
- ccl20: marker via orthology, IEA based on Ccl20 (Rno)
- ccl20.2: marker via orthology, IEA based on Ccl20 (Rno)
- ccl20a: marker via orthology, IEA based on Ccl20 (Rno)
- ccr2: marker via orthology, IEA based on Ccr5 (Rno)
- cd40: implicated via orthology, IEA based on Cd40 (Rno)
- cd40lg: marker via orthology, IEA based on Cd40lg (Rno)
- cdkn1a (cyclin-dependent kinase inhibitor 1A): marker via orthology, IEA based on Cdkn1a (Rno)
- cdkn1b: marker via orthology, IEA based on Cdkn1b (Rno)
- clcn2: implicated via orthology, IEA based on CLCN2 (Hsa)
- clcn3: implicated via orthology, IEA based on CLCN3 (Hsa)
- cnp: marker via orthology, IEA based on Cnp (Rno)
- comt: marker via orthology, IEA based on Comt (Rno)
- comt.2 (catechol-O-methyltransferase gene 2): marker via orthology, IEA based on Comt (Rno)
- cpt2: implicated via orthology, IEA based on CPT2 (Hsa)
- crp.1: marker via orthology, IEA based on CRP (Hsa)
- crp.2 (C-reactive protein, pentraxin-related, gene 2): marker via orthology, IEA based on CRP (Hsa)
- csf3: implicated via orthology, IEA based on CSF3 (Hsa)
- csnk1d: implicated via orthology, IEA based on HRR25 (Sce)
- csnk1e (casein kinase 1 epsilon): implicated via orthology, IEA based on HRR25 (Sce)
- cul5: marker via orthology, IEA based on Cul5 (Rno)
- cxcl2: marker via orthology, IEA based on Cxcl1 (Rno)
- cxcl8a.2: marker via orthology, IEA based on Cxcl2 (Rno)
- cxcl8b.2: marker via orthology, IEA based on Cxcl2 (Rno)
- cyp11a1: marker via orthology, IEA based on Cyp11a1 (Rno)
- cyp1a1: marker via orthology, IEA based on Cyp1a1 (Rno)
- cyp4f2 (cytochrome P450 family 4 subfamily F member 2): marker via orthology, IEA based on Cyp4f1 (Rno)
- cyp4f22: marker via orthology, IEA based on Cyp4f1 (Rno)
- dab2: marker via orthology, IEA based on Dab2 (Rno)
- dbr1: implicated via orthology, IEA based on DBR1 (Hsa)
- dmbt1l: marker via orthology, IEA based on CD163 (Hsa)
- dnmt1: marker via orthology, IEA based on Dnmt1 (Rno)
- dpysl2: marker via orthology, IEA based on Dpysl2 (Rno)
- drd2: implicated via orthology, IEA based on Drd2 (Rno)
- drosha: implicated via orthology, IEA based on DROSHA (Hsa), drosha (Dme)
- dusp5: marker via orthology, IEA based on Dusp5 (Rno)
- eif2ak1: implicated via orthology, IEA based on EIF2AK1 (Hsa)
- eif2s1: implicated via orthology, IEA based on Eif2s1 (Rno)
- eif3e: implicated via orthology, IEA based on Eif3e (Rno)
- elk1 (ELK1, member of ETS oncogene family): implicated via orthology, IEA based on Elk1 (Rno)
- ep300: marker via orthology, IEA based on Ep300 (Rno)
- epas1: implicated via orthology, IEA based on Epas1 (Rno)
- epha4: marker via orthology, IEA based on EPHA4 (Hsa)
- epo: implicated via orthology, IEA based on EPO (Hsa) | marker via orthology, IEA based on Epo (Rno)
- epor: marker via orthology, IEA based on Epor (Rno)
- exosc5: implicated via orthology, IEA based on EXOSC5 (Hsa)
- f2: implicated via orthology, IEA based on F2 (Hsa)
- fadd: marker via orthology, IEA based on Fadd (Rno)
- fas: marker via orthology, IEA based on Fas (Rno)
- fmr1: marker via orthology, IEA based on Fmr1 (Rno)
- fn1: marker via orthology, IEA based on Fn1 (Rno)
- foxp1: implicated via orthology, IEA based on Foxp1 (Rno)
- frx1l: marker via orthology, IEA based on Fmr1 (Rno)
- g6pd: marker via orthology, IEA based on G6pd (Rno)
- gdnf: marker via orthology, IEA based on Gdnf (Rno)
- gja1: marker via orthology, IEA based on Gja1 (Rno)
- gja5: marker via orthology, IEA based on Gja5 (Rno)
- gjb2: marker via orthology, IEA based on Gjb6 (Rno)
- gjd2: marker via orthology, IEA based on Gjd2 (Rno)
- gpx1: marker via orthology, IEA based on Gpx1 (Rno)
- gsk3b: marker via orthology, IEA based on Gsk3b (Rno)
- gsn: marker via orthology, IEA based on Gsn (Rno)
- hcn1: marker via orthology, IEA based on Hcn1 (Rno)
- hdac6: implicated via orthology, IEA based on Hdac6 (Rno)
- hif1a: marker via orthology, IEA based on Hif1a (Rno)
- hk1: marker via orthology, IEA based on Hk1 (Rno)
- hkdc1: marker via orthology, IEA based on Hk2 (Rno)
- hmgb1: implicated via orthology, IEA based on Hmgb1 (Rno)
- hmgcr: implicated via orthology, IEA based on Hmgcr (Rno)
- hmox1: implicated via orthology, IEA based on Hmox1 (Rno)
- hnrnpr: implicated via orthology, IEA based on HNRNPR (Hsa)
- hspa4: marker via orthology, IEA based on Hspa4 (Rno)
- hspa5: marker via orthology, IEA based on Hspa5 (Rno)
- hspb1: marker via orthology, IEA based on Hspb1 (Rno)
- htr7: implicated via orthology, IEA based on Htr7 (Rno)
- igf1: implicated via orthology, IEA based on IGF1 (Hsa)
- igf2: marker via orthology, IEA based on Igf2 (Rno)
- il10: marker via orthology, IEA based on IL10 (Hsa) | implicated via orthology, IEA based on Il10 (Rno)
- il16: marker via orthology, IEA based on Il16 (Rno)
- il18: implicated via orthology, IEA based on Il18 (Rno)
- il1b: marker via orthology, IEA based on Il1b (Rno)
- il6: marker via orthology, IEA based on Il6 (Rno)
- inhbb: marker via orthology, IEA based on Inhbb (Rno)
- ireb2: marker via orthology, IEA based on Ireb2 (Rno)
- irf1: marker via orthology, IEA based on Irf1 (Rno)
- jak2: implicated via orthology, IEA based on Jak2 (Rno)
- kars1: implicated via orthology, IEA based on KARS1 (Hsa)
- kat5: implicated via orthology, IEA based on KAT5 (Hsa)
- kcnj10: marker via orthology, IEA based on Kcnj10 (Rno)
- kdr (kinase insert domain receptor): implicated via orthology, IEA based on Kdr (Rno)
- lep: marker via orthology, IEA based on Lep (Rno)
- LOC100135405: marker via orthology, IEA based on Comt (Rno)
- LOC100485927 (toll-like receptor 2 type-2): marker via orthology, IEA based on Tlr2 (Rno)
- LOC100487834 (aquaporin-4): marker via orthology, IEA based on Aqp4 (Rno)
- LOC100488960 (metallothionein): marker via orthology, IEA based on Mt2 (Rno)
- LOC100489487: marker via orthology, IEA based on PRF1 (Hsa)
- LOC100491668: implicated via orthology, IEA based on Eif2s1 (Rno)
- LOC100491968: marker via orthology, IEA based on C3 (Rno)
- LOC100492134: marker via orthology, IEA based on C3 (Rno)
- LOC100492966: marker via orthology, IEA based on C3 (Rno)
- LOC100493140: marker via orthology, IEA based on PRF1 (Hsa)
- LOC100493300: marker via orthology, IEA based on PRF1 (Hsa)
- LOC100494223: marker via orthology, IEA based on S100B (Hsa)
- LOC100494743: marker via orthology, IEA based on Icam1 (Rno)
- LOC100494762: marker via orthology, IEA based on Gjd2 (Rno)
- LOC100494903: marker via orthology, IEA based on Icam1 (Rno)
- LOC100495918: marker via orthology, IEA based on NPPB (Hsa)
- LOC100496716: implicated via orthology, IEA based on Il18 (Rno)
- LOC100497748: marker via orthology, IEA based on THBD (Hsa)
- LOC100497762: marker via orthology, IEA based on C3 (Rno)
- LOC100497914: marker via orthology, IEA based on C3 (Rno)
- LOC101732506: marker via orthology, IEA based on PRF1 (Hsa)
- LOC101734099: marker via orthology, IEA based on C3 (Rno)
- LOC105946938: marker via orthology, IEA based on Il1b (Rno)
- LOC108644500: marker via orthology, IEA based on Icam1 (Rno)
- LOC108646250: marker via orthology, IEA based on C3 (Rno)
- LOC116408900: marker via orthology, IEA based on Pgr (Rno)
- lpl: marker via orthology, IEA based on Lpl (Rno)
- mag: implicated via orthology, IEA based on Mag (Rno)
- map1b: marker via orthology, IEA based on Map1b (Rno)
- map1lc3a: marker via orthology, IEA based on Map1lc3a (Rno)
- map2: implicated via orthology, IEA based on Map2 (Rno)
- map2k4: implicated via orthology, IEA based on Map2k4 (Rno)
- map2k6: implicated via orthology, IEA based on Map2k6 (Rno)
- map3k7: implicated via orthology, IEA based on Map3k7 (Rno)
- mbp: implicated via orthology, IEA based on Mbp (Rno)
- mdm2: marker via orthology, IEA based on Mdm2 (Rno)
- mgmt (O-6-methylguanine-DNA methyltransferase): implicated via orthology, IEA based on MGMT (Hsa)
- mif: marker via orthology, IEA based on Mif (Rno)
- mmp9.2 (matrix metallopeptidase 9 gene 2): implicated via orthology, IEA based on Mmp9 (Rno)
- mt3: marker via orthology, IEA based on Mt3 (Rno)
- mycbp2: implicated via orthology, IEA based on hiw (Dme)
- myoc (myocilin, trabecular meshwork inducible glucocorticoid response): marker via orthology, IEA based on Myoc (Rno)
- myrf: implicated via orthology, IEA based on MYRF (Hsa)
- nefh: marker via orthology, IEA based on NEFH (Hsa)
- nefl: marker via orthology, IEA based on NEFL (Hsa)
- nfe2l2: marker via orthology, IEA based on Nfe2l2 (Rno)
- ngb: marker via orthology, IEA based on Ngb (Rno)
- ngfr: implicated via orthology, IEA based on Ngfr (Rno)
- nos2: marker via orthology, IEA based on Nos2 (Rno)
- nos3: marker via orthology, IEA based on Nos3 (Rno)
- npy: marker via orthology, IEA based on Npy (Rno)
- nqo1: marker via orthology, IEA based on Nqo1 (Rno)
- nt5e: marker via orthology, IEA based on Nt5e (Rno)
- nup214: implicated via orthology, IEA based on NUP214 (Hsa)
- p2ry1: marker via orthology, IEA based on P2ry1 (Rno)
- palld: marker via orthology, IEA based on Palld (Rno)
- pam: marker via orthology, IEA based on Pam (Rno)
- pawr: marker via orthology, IEA based on Pawr (Rno)
- pck1: marker via orthology, IEA based on Pck1 (Rno)
- pde2a: implicated via orthology, IEA based on PDE2A (Hsa)
- pde4d: marker via orthology, IEA based on Pde4d (Rno)
- pdgfa: marker via orthology, IEA based on Pdgfa (Rno)
- pdgfb: marker via orthology, IEA based on Pdgfb (Rno)
- pdgfra: marker via orthology, IEA based on Pdgfra (Rno)
- pdgfrb: marker via orthology, IEA based on Pdgfrb (Rno)
- pecam1 (platelet and endothelial cell adhesion molecule 1): implicated via orthology, IEA based on Pecam1 (Rno)
- pgr: marker via orthology, IEA based on Pgr (Rno)
- phb1: marker via orthology, IEA based on Phb1 (Rno)
- phb2: marker via orthology, IEA based on Phb2 (Rno)
- pias1: marker via orthology, IEA based on Pias1 (Rno)
- pms2: implicated via orthology, IEA based on PMS2 (Hsa)
- ppara (peroxisome proliferator activated receptor alpha): implicated via orthology, IEA based on Ppara (Rno)
- ppargc1a: marker via orthology, IEA based on Ppargc1a (Rno)
- ppp1r21: implicated via orthology, IEA based on PPP1R21 (Hsa)
- ppp2r2b (protein phosphatase 2 regulatory subunit B, beta): implicated via orthology, IEA based on PPP2R2B (Hsa)
- ppp3ca: marker via orthology, IEA based on Ppp3ca (Rno)
- prf1: marker via orthology, IEA based on PRF1 (Hsa)
- prf1.2: marker via orthology, IEA based on PRF1 (Hsa)
- pten: implicated via orthology, IEA based on Pten (Mmu)
- ptger3: marker via orthology, IEA based on Ptger3 (Rno)
- ptgs1: marker via orthology, IEA based on PTGS1 (Hsa), Ptgs1 (Rno)
- ptgs2: implicated via orthology, IEA based on Ptgs2 (Rno)
- ptprz1: marker via orthology, IEA based on Ptprz1 (Rno)
- ranbp2: implicated via orthology, IEA based on RANBP2 (Hsa)
- rchy1: marker via orthology, IEA based on Rchy1 (Rno)
- rela: marker via orthology, IEA based on Rela (Rno)
- ren: marker via orthology, IEA based on Ren (Rno)
- ret: marker via orthology, IEA based on Ret (Rno)
- rhoa.2 (ras homolog gene family, member A, gene 2): marker via orthology, IEA based on Rhoa (Rno)
- rhoc: marker via orthology, IEA based on Rhoa (Rno)
- robo1: marker via orthology, IEA based on Robo1 (Rno)
- robo2: marker via orthology, IEA based on Robo2 (Rno)
- robo3: marker via orthology, IEA based on Robo3 (Rno)
- rps27a: marker via orthology, IEA based on Rps27a (Rno)
- serpinf1: marker via orthology, IEA based on Serpinf1 (Rno) | implicated via orthology, IEA based on SERPINF1 (Hsa)
- sirt1: marker via orthology, IEA based on Sirt1 (Rno)
- skp2: marker via orthology, IEA based on Skp2 (Rno)
- slc18a3: marker via orthology, IEA based on Slc18a3 (Rno)
- slc6a4: marker via orthology, IEA based on SLC6A4 (Hsa)
- slit1: marker via orthology, IEA based on Slit1 (Rno)
- slit2: implicated via orthology, IEA based on Slit2 (Rno)
- slit3: marker via orthology, IEA based on Slit3 (Rno)
- snca: marker via orthology, IEA based on Snca (Rno)
- snw1: marker via orthology, IEA based on Snw1 (Rno)
- sparc: marker via orthology, IEA based on Sparc (Rno)
- sstr2: marker via orthology, IEA based on Sstr2 (Rno)
- sstr3: marker via orthology, IEA based on Sstr3 (Rno)
- sstr4: marker via orthology, IEA based on Sstr4 (Rno)
- stat1 (signal transducer and activator of transcription 1): implicated via orthology, IEA based on Stat1 (Rno)
- stat3: implicated via orthology, IEA based on Stat3 (Rno)
- stat3.2: implicated via orthology, IEA based on Stat3 (Rno)
- strn: marker via orthology, IEA based on Strn (Rno)
- tardbp: marker via orthology, IEA based on TARDBP (Hsa)
- tbk1: implicated via orthology, IEA based on TBK1 (Hsa)
- tf: marker via orthology, IEA based on Tf (Rno)
- th (tyrosine hydroxylase): marker via orthology, IEA based on Th (Rno)
- thbd: marker via orthology, IEA based on THBD (Hsa)
- ticam1: implicated via orthology, IEA based on TICAM1 (Hsa)
- timp1: marker via orthology, IEA based on Timp1 (Rno)
- timp2: marker via orthology, IEA based on Timp2 (Rno)
- tjp1: marker via orthology, IEA based on Tjp1 (Rno)
- tlr2: marker via orthology, IEA based on Tlr2 (Rno)
- tnf: implicated via orthology, IEA based on Tnf (Rno)
- tnfrsf1a (TNF receptor superfamily member 1A): marker via orthology, IEA based on Tnfrsf1a (Rno)
- trappc2l: implicated via orthology, IEA based on TRAPPC2L (Hsa)
- trpm2: marker via orthology, IEA based on Trpm2 (Rno)
- uba52: marker via orthology, IEA based on Uba52 (Rno)
- ucp2: implicated via orthology, IEA based on UCP2 (Hsa)
- unc93b1: implicated via orthology, IEA based on UNC93B1 (Hsa)
- vcam1: marker via orthology, IEA based on Vcam1 (Rno)
- vegfa (vascular endothelial growth factor A): marker via orthology, IEA based on Vegfa (Rno)
- vegfb: marker via orthology, IEA based on Vegfa (Rno)
- vim: marker via orthology, IEA based on Vim (Rno)
- xdh: marker via orthology, IEA based on Xdh (Rno)
